GO term: negative regulation of protein autophosphorylation
Species: Bos taurus
Database: Gene Ontology annotations
Description: Any process that stops, prevents or decreases the rate of the phosphorylation by a protein of one or more of its own residues.
Identifier: GO:0031953
Synonyms: down regulation of protein amino acid autophosphorylation; down-regulation of protein amino acid autophosphorylation; downregulation of protein amino acid autophosphorylation; negative regulation of protein amino acid autophosphorylation
Parent terms: is a negative regulation of protein phosphorylation; is a regulation of protein autophosphorylation
Regulates: negatively regulates protein autophosphorylation
Aspect: biological process
Evidence codes: ISS sequence or structural similarity

Genes annotated directly (1):
- CHP1 (calcineurin like EF-hand protein 1): involved in, ISS
